GO term: ciliary transition zone assembly
Species: Gallus gallus
Database: Gene Ontology annotations
Description: The aggregation, arrangement and bonding together of a set of components to form a ciliary transition zone.
Identifier: GO:1905349
Synonyms: cilial transition zone assembly; cilial transition zone formation; ciliary transition zone formation; cilium transition zone assembly; cilium transition zone formation
Parent terms: is a cellular component assembly; part of cilium assembly
Aspect: biological process
Evidence codes: IBA biological aspect of ancestor; IEA electronic annotation

Genes annotated directly (2):
- CCDC66 (coiled-coil domain containing 66): involved in, IEA
- CEP290 (centrosomal protein 290): involved in, IBA
